Werdnig-Hoffmann disease
Caenorhabditis elegans, Alliance of Genome Resources disease annotations

A childhood spinal muscular atrophy that is a severe form and is characterized by muscle weakness onset from birth to six months of age, the inability to sit unassisted and that has material basis in a mutation or deletion in the telomeric copy of the SMN gene, known as SMN1, on chromosome 5q13.

Identifier: DOID:13137
Synonyms: acute spinal muscular atrophy; hereditary motor neuropathy proximal type I; HMN (hereditary motor neuropathy) proximal type I; infantile muscular atrophy; infantile spinal muscular atrophy; progressive muscular atrophy of infancy
Parent terms: is a childhood spinal muscular atrophy
Evidence codes: IEA electronic annotation

Associated genes (2):
- smn-1 (Tudor domain-containing protein): implicated via orthology, IEA based on SMN1 (Hsa), Smn1 (Mmu)
- vps-54 (Vacuolar protein sorting-associated protein 54): implicated via orthology, IEA based on Vps54 (Mmu)
